Set: regulation of mesodermal cell differentiation (GO:1905770)
Species: Caenorhabditis elegans
Database: WormEnrichr library GO Biological Process GeneRIF Predicted zscore
Set type: genes predicted for the term from their co-expression with genes already linked to it

Genes (200):
AH9.3, ain-1, alg-2, arf-1, atf-6, bath-38, bath-9, bet-2, C05D9.7, C05E11.3, C05G5.5, C06A6.2, C06E1.1, C08F1.10, C08F1.11, C11H1.7, C16B8.4, C16H3.3, C32B5.18, C35E7.5, C39B5.2, C40A11.2, C40A11.3, C40A11.4, C40A11.6,
C44H9.7, C56E6.2, cec-1, ceh-16, ceh-20, ceh-32, ceh-37, ceh-43, ceh-58, ceh-86, cey-1, cfz-2, chdp-1, cki-1, cnd-1, copz-1, cpd-2, cpg-24, cst-1, cwn-2, D2089.8, dct-1, dhhc-1, die-1, dmd-4,
dpy-27, dsh-1, ebax-1, EEED8.15, EEED8.2, efhd-1, egl-18, elof-1, elt-6, epc-1, ergi-1, ergi-3, eya-1, F09C8.2, F13C5.2, F14B4.1, F18A11.2, F18A11.3, F20C5.6, F33E2.5, F35D2.3, F48F7.6, F52D10.2, F52G3.1, F53B3.5,
F54D5.5, F54E7.9, F57G12.1, F58H1.5, F59B2.8, F59C12.3, faxc-1, fbxb-101, fbxb-77, fbxb-88, fbxc-40, fbxc-51, fbxl-5, fkb-7, flcn-1, flwr-1, fox-1, gei-4, gldi-4, goa-1, H28G03.2, hel-1, hil-2, hil-3, his-24,
his-72, hlh-14, hlh-2, hmg-1.1, hmg-1.2, hmg-11, hpk-1, htz-1, ife-4, igcm-3, igcm-4, ins-34, inx-2, inx-3, irx-1, K01A2.4, K04B12.2, K10D6.4, kal-1, ldb-1, let-19, lin-66, lmp-1, lsy-2, M02D8.3,
M03D4.4, mab-20, mdt-18, mec-8, mig-13, mig-2, mnp-1, mps-2, nbet-1, nova-1, nra-3, nrde-3, pab-2, pak-1, pat-9, pbrm-1, pha-4, pix-1, plr-1, pqn-21, R02D5.1, R08B4.3, R10E4.1, R11G1.7, rabr-1,
rgs-5, sdn-1, selt-1.1, sex-1, sfrp-1, skr-20, skr-21, sms-2, snfc-5, somi-1, sorf-1, spig-12, sto-1, swan-2, swsn-4, syd-9, T02E9.5, T07A9.15, T09B4.5, T20F10.2, T22B7.4, T23C6.4, T23F11.4, T24B8.3, T26C12.3,
T28F4.1, taf-7.1, tbx-2, tsp-21, twf-2, ubc-3, unc-120, unc-130, unc-37, vab-23, vab-3, W04A8.4, Y105E8B.7, Y110A2AL.4, Y17G9B.2, Y49A10A.2, Y51H4A.1, Y65A5A.1, Y71A12B.18, zig-10, ZK1053.4, ZK484.3, ZK512.1, ZK930.6, ztf-11
